Organism: Danio rerio
Source: Alliance of Genome Resources curated wild-type expression
Aspect: zebrafish anatomy

Genes expressed here (1):
- vcana (versican a): (Pharyngula:High-pec, RNA in situ) PMID:24067352; (Hatching:Pec-fin, RNA in situ) PMID:24067352; 1 more

Structure: otic vesicle posterior protrusion
Otic vesicle protrusion that is anteriorly located and gives rise to the pillar of the posterior semicircular canal.
Identifier: ZFA:0000412
Parent terms: is a otic vesicle protrusion
